Hyperoside
Homo sapiens, DSigDB

Evidence: PubChem bioassay activity

Targets (4):
- DLD (dihydrolipoamide dehydrogenase)
- EHMT2 (euchromatic histone lysine methyltransferase 2): Potency 12.5893 uM
- GAA (alpha glucosidase): Potency 6.3096 uM
- MPI (mannose phosphate isomerase)
